Organism: Mus musculus
Source: Enrichr library Allen Brain Atlas
Set type: genes expressed above or below the brain average in a brain structure
Resource: http://www.brain-map.org/

Up-regulated or higher (301):
Htr3b, Spryd4, Hspb8, Fbxo8, Slc44a4, Slc15a2, P2rx1, Mrpl37, Or8i2, Ptpn13, Nipsnap3a, Cwc15, Cd53, Nanos1, Lmo1, Tcf15, Drd1, Ube2t, Haus4, Rnaseh2c, Cldn8, Mospd1, Rpap2, Eya2, Spata9,
Ceacam19, Ccdc106, Slc17a2, SLC22A24, Pde6a, Gpr62, Avp, Cav1, Lhx6, Ifit1bl2, Tmem125, Fabp1, Pou2af1, Stab1, Dhrs7c, Cd320, Sgcd, Cabyr, Tasp1, Gfra3, Caskin2, Vwc2l, Tmem239, Ezr, Cdk4,
Sbno2, Lrrc42, Pan3, Ralgps2, Btn1a1, Rfc1, Snx20, Aif1l, Gbp4, Amhr2, Tap2, Scara5, Ccrl2, Epx, Rps13, Timp1, Gpx7, Entpd1, Gnai3, Riok1, Btnl9, Cox15, Wbp4, Lmbr1l, Nog,
Lenep, Nat1, Sardh, Fastkd5, Mep1a, Snip1, Csn3, Cdk20, Slpi, Dnase1l3, Igbp1, Exoc6, Slc4a1, Gpr83, Ung, Gbx1, Riok2, Cisd2, Wdpcp, Rwdd2b, Cyp1b1, Syde2, Slc25a32, Tgfb1i1, Rhebl1,
Susd5, Slc5a2, Trim26, Dpep1, Pwp1, Gnmt, Slc39a2, Col9a1, Gsta3, Aspn, Mageb16, Elfn1, Twsg1, Dcaf17, Pde10a, Hoxc11, Slamf9, Ddit4l, Pabpc4, Nuf2, Bpifb1, Rgs18, Mgat1, Tmem38b, Ufsp1,
Stil, CYP2F1, Pah, Kcnb2, Stk11ip, Prelid3b, Pik3c2a, Tnni1, Nudt1, Exosc3, Kif18a, C6ORF211, Rubcnl, Slc28a3, Ankk1, Mro, Iapp, Eaf2, Pebp4, Shq1, Adora2a, Scp2, Eno4, Magt1, Nme3,
Ric8b, Itga2, Bhmt2, Tcf21, Bpifa1, Stambpl1, Flt3l, Cln3, C2, Aldh1l2, Erlin2, Cdk2, Pdia2, Cgn, Mfng, Hemgn, Dlx4, Zdhhc4, Boll, Ttc29, Dcbld1, Tnfrsf17, Sdk1, Sstr1, Cst7,
Eppin, Nupr1, Mettl14, Ube2l6, Il17b, Ube3d, Ints9, Morn3, Mettl22, Rgs9, Zg16, Sh3yl1, Rmi1, Hhipl1, Pafah2, Mypn, Mettl21a, Zxdc, LOC81691, Tmem213, Ddb2, Bet1, Gpatch2, Arf6, H2ac15,
Crip1, Slc25a30, Stat5b, Ngfr, Hnmt, Fcgr2b, Guca2a, Ccdc182, Adh7, Ern1, Duoxa1, Txnrd3, Psapl1, Tbc1d16, Hfm1, Shroom1, Fgd6, G3bp1, Cplx4, Ankrd49, Heatr6, Cmtm7, Lap3, D2hgdh, Ikzf1,
Gtf3c5, Cbx5, Postn, Lzic, Gngt1, Edn1, Trim21, Hpse2, Lox, Ebf4, Nek5, Oas1b, Nfkbiz, Pold1, Col9a2, Cd274, Chad, Mrpl46, Igf2, Abcg2, Nphp1, Spata16, Mrps18b, Padi4, Rnf151,
Crabp2, C19ORF47, Trim50, Oxt, Qpct, Slc6a18, Idh1, Itgal, Nr2f2, Ccdc77, Appbp2, Arl6, Fstl5, Foxm1, Fbxl4, Cd163, Crtap, Ankmy1, Mcm4, Bik, Nudcd2, Enox2, Ptgr1, Hey1, Ggt1,
C10ORF10, Tfb1m, Ocm, Rfc3, Tmem65, Drd3, Tacr3, Cga, Ccnb1, Lamb2, Papolb, Dennd10, Ntrk1, Klhl5, Rbpms, Hsd17b2, Sgca, Fasl, Cdk15, Cxcl13, Il13ra1, Ffar3, Vwa1, Cep192, Sec14l3,
DYNLT1

Down-regulated or lower (300):
Hexd, Clock, Dcakd, Slc35e3, Ccdc97, Inhbb, Sik3, Slco2a1, Prdm5, Setx, Rtl6, Myo9b, Adgrg4, Rhoj, Brdt, Slc11a1, Aifm3, Tc2n, Acadm, Klhl14, Wdr33, Smtnl2, Dmac2l, Micall1, Arl8b,
Kcng4, Ccdc116, Katnb1, Zcchc17, Adamts3, Wwox, Ctla4, Dand5, C2ORF72, Atg5, Vps25, Snx30, Eml1, Ehd2, Zmat3, Itgb5, B3gat2, Rpa1, Usp54, Tm7sf3, Usp49, Mark1, Tmem25, Hus1b, Mfsd12,
Kcnj3, Bbs1, Pter, Adgrv1, Med24, Dap3, Psd4, Ercc6l, Otop2, Zfp786, Epas1, Plxnb3, Tubb2b, Psme3ip1, SLCO6A1, Orai2, Cxcl3, Dus4l, Ube4b, Srpk2, Nup153, Serac1, Hps4, Igf2r, Ccnj,
Pias3, Cdh22, Dydc2, Tom1l2, Sdcbp, Cnst, Limk1, Fbxl17, Mtch2, Mlx, Exosc4, Sox5, Lipf, Mier3, Otog, Tas2r142-ps5, Armc10, Wdr77, Mthfsd, Adamtsl2, Tbc1d1, Ube2c, Tmem150c, Uqcr11, Laptm4a,
Arl6ip4, Cntln, Mxd1, Wwc1, Trim8, Stk25, Tyw2, Cbln3, Zfp609, Ifngr1, Nbeal2, Rab3d, Glud1, Limch1, C4ORF33, Ube3c, C15ORF59, Pacsin3, Cog5, Kcnk10, Ltn1, Septin7, Ina, Adamts2, Usp36,
Tysnd1, CXORF65, Pcnx3, Fam234a, Jund, Fam81b, Nup133, Ubl4a, Rcl1, Hdac7, Tmtc3, Npvf, Hmx3, Plxdc1, Ss18, Exph5, Cdh23, Rtf1, Pmm2, Iqsec1, Zfp142, Arhgap33, Adam11, Scml4, Lig3,
Sec24b, Dcdc5, Pus7l, Tmt1a, Col27a1, Ssna1, Anxa11, Ptprm, Vps13b, Tmcc2, Ankrd35, Cdc7, Sv2b, C11ORF95, Elavl1, Nudt14, Slc16a9, Thy1, Serpinb12, Ccdc138, Pik3cb, Dolk, Hecw1, Akr7a5, Jrkl,
Abl1, Ring1, Ncapg, Ints11, Wdtc1, ZNF519, Ntrk3, Bsdc1, Rims4, Onecut1, Atp6v1g2, ZNF395, Nars1, Serpina11, Rdh14, Selenon, Psme3, Ift46, Fech, Plk5, Rabgap1, Kcnh7, Snn, Scarb1, Snapc3,
Or52d1, Veph1, Kctd3, CYP2C18, KIAA1614, Rhbdf1, Cdc25b, Setdb1, Tm4sf20, Fgf13, Gpm6a, Tgif2lx1, Washc4, Fam107a, Sae1, Slc22a15, Ttc19, Map2k2, Igfbp5, Ghdc, Xrra1, Folr1, Gask1a, Zfp846, Cdc23,
Syce1, Smagp, Slc22a4, Kl, Scrt2, Gpr35, F2r, Vax2, Zbtb6, Nrn1, Heatr5a, Kifap3, Chm, Il36a, St3gal6, Cyld, Amn, Gpam, C9ORF40, Slc46a2, Rpp40, Pcdhga2, Kcnq2, Pid1, Pcdha7,
Tfam, Tbc1d12, Rnf222, Col5a3, Tmprss11e, Myd88, Nr3c2, Mrpl41, Txndc2, LOC102723899, Trim3, Vit, Gls, Styxl2, Zbtb4, Itch, Ttll7, Kansl1l, Elp4, Nmrk2, Nt5dc3, Grm8, Ptchd3, Eri1, Pla2g7,
Ctdp1, Hacd1, Ubxn11, Cbx8, Kif21b, Hao2, Ostn, Lrrc36, Reg3a, Greb1l, Acmsd, Dars2, Klrb1, Lingo1, Marchf11, Aco2, Acsl1, Clec11a, Taf11, Vipr2, Krt6b, Erg, Nap1l3, Stard10, Polr2a

Gene set: horizontal nucleus of the diagonal band
